Organism: Homo sapiens
Source: miEAA, GO Annotations indirect mature

microRNAs (86):
hsa-miR-1279, hsa-let-7a-5p, hsa-miR-6800-5p, hsa-miR-19b-2-5p, hsa-miR-8060, hsa-miR-3692-5p, hsa-miR-6805-3p, hsa-miR-4500, hsa-miR-6771-3p, hsa-miR-4769-3p, hsa-miR-130a-3p, hsa-miR-3194-3p, hsa-miR-454-3p, hsa-let-7c-5p, hsa-miR-6831-5p, hsa-miR-920, hsa-miR-301b-3p, hsa-miR-199a-5p, hsa-miR-33a-5p, hsa-miR-5691, hsa-miR-6728-3p, hsa-miR-301a-3p, hsa-miR-3666, hsa-miR-759, hsa-miR-1-3p,
hsa-miR-5001-3p, hsa-miR-6817-5p, hsa-miR-124-3p, hsa-miR-551b-3p, hsa-let-7d-5p, hsa-miR-125a-5p, hsa-miR-26b-5p, hsa-miR-648, hsa-miR-7154-5p, hsa-let-7i-5p, hsa-miR-202-3p, hsa-miR-184, hsa-miR-4727-5p, hsa-miR-3529-5p, hsa-miR-507, hsa-let-7g-5p, hsa-let-7f-5p, hsa-miR-450b-5p, hsa-miR-5591-5p, hsa-miR-524-5p, hsa-miR-1225-3p, hsa-miR-19a-5p, hsa-miR-133b, hsa-miR-4295, hsa-miR-4804-5p,
hsa-miR-6071, hsa-miR-557, hsa-let-7b-5p, hsa-miR-33b-5p, hsa-miR-4749-3p, hsa-miR-92a-3p, hsa-miR-433-3p, hsa-miR-1912-3p, hsa-miR-6738-3p, hsa-miR-1298-5p, hsa-miR-1294, hsa-miR-130b-3p, hsa-miR-133a-3p, hsa-miR-1295b-5p, hsa-miR-558, hsa-miR-4328, hsa-miR-664a-3p, hsa-miR-6726-5p, hsa-miR-93-3p, hsa-miR-98-5p, hsa-miR-520d-5p, hsa-miR-448, hsa-miR-513a-3p, hsa-miR-155-5p, hsa-miR-551a,
hsa-miR-19b-1-5p, hsa-let-7e-5p, hsa-miR-3927-3p, hsa-miR-379-5p, hsa-miR-6769a-3p, hsa-miR-6074, hsa-miR-4300, hsa-miR-3680-3p, hsa-miR-4710, hsa-miR-670-3p, hsa-miR-4458

microRNA set: negative regulation of nitric-oxide synthase biosynthetic process (GO:0051771)
